GO term: guanyl nucleotide binding
Species: Xenopus tropicalis
Database: Gene Ontology annotations
Description: Binding to a guanyl nucleotide, consisting of guanosine esterified with (ortho)phosphate.
Identifier: GO:0019001
Parent terms: is a purine nucleotide binding
Child terms with annotated genes: guanyl ribonucleotide binding (373)
Aspect: molecular function
Further genes annotated only to more specific terms: 360
Evidence codes: IEA electronic annotation

Genes annotated directly: enables, IEA (14):
gnai2, gna14, gnat1, gnal, gnaq, gnaz, gnat2, gna13, gna11, gna15, gnai3, gnao1, gnas, gnai1
